Organism: Mus musculus
Source: miEAA, GO Annotations indirect mature

microRNAs (22):
- mmu-miR-1199-5p
- mmu-miR-145a-5p
- mmu-miR-15a-5p
- mmu-miR-1896
- mmu-miR-194-5p
- mmu-miR-24-3p
- mmu-miR-298-5p
- mmu-miR-3079-5p
- mmu-miR-326-3p
- mmu-miR-330-5p
- mmu-miR-3473c
- mmu-miR-34b-5p
- mmu-miR-362-5p
- mmu-miR-380-3p
- mmu-miR-425-5p
- mmu-miR-511-5p
- mmu-miR-5113
- mmu-miR-532-5p
- mmu-miR-546
- mmu-miR-709
- mmu-miR-876-5p
- mmu-miR-9-5p

microRNA set: vesicle tethering involved in exocytosis (GO:0090522)
